# negative regulation of T cell anergy

Organism: Rattus norvegicus
Source: Gene Ontology annotations
Aspect: biological process
Evidence codes: IMP mutant phenotype

Any process that stops, prevents, or reduces the frequency, rate, or extent of T cell anergy.

Genes annotated directly (1):
- Cd86 (CD86 molecule): involved in, IMP PMID:18424705

Identifier: GO:0002668
Synonyms: down regulation of T cell anergy; down-regulation of T cell anergy; downregulation of T cell anergy; negative regulation of T lymphocyte anergy; negative regulation of T-cell anergy; negative regulation of T-lymphocyte anergy
Parent terms: is a negative regulation of T cell tolerance induction; is a regulation of T cell anergy; is a negative regulation of lymphocyte anergy
Regulates: negatively regulates T cell anergy
